# CREM (part 2 of 2)

Organism: Homo sapiens
Source: Harmonizome dataset ChEA Transcription Factor Targets
Set type: transcription factor
Association: target gene-transcription factor associations from low-throughput or high-throughput transcription factor functional studies
Measurement: association by data aggregation

cAMP responsive element modulator. This gene encodes a bZIP transcription factor that binds to the cAMP responsive element found in many viral and cellular promoters. It is an important component of cAMP-mediated signal transduction during the spermatogenetic cycle, as well as other complex processes. Alternative promoter and translation initiation site usage allows this gene to exert spatial and temporal specificity to cAMP responsiveness. Multiple alternatively spliced transcript variants encoding several different isoforms have been found for this gene, with some of them functioning as activators and some as repressors of transcription. [provided by RefSeq, Jul 2008] (NCBI Entrez Gene Database, 1390)

Genes, continued:
PREB, LSM6, B3GNT9, ANKRD28, UBAP2, LRIG2, LIN9, PDS5A, PSMC5, ZNF655, ARHGAP21, NUDT4, TGIF2, TAF9, FOSB, DDX56, RTF2, TXNL1, NUP214, RABEP1, MARCHF7, AURKA, SMG7, TRPV2, FOXN2,
SOD1, MORN4, PDPK1, MDC1, FAM229A, XK, MXD1, ITPRID2, UBAP2L, KIAA0930, MRPL16, SSB, RBM4, GFER, FBXO7, SNAP29, GALR1, EFCAB3, BCAP29, BRWD1, ZBTB12, FBXO24, KCNG4, UBE2D2, DXO,
HSPE1, SUSD6, ADPGK, ATXN2, NADSYN1, RUFY2, DHX40, GNB1, LARP7, ATP2A2, LMNB1, TXN2, CD320, CEP72, DNAJB6, HMBS, TGOLN2, YBX1, HMGB2, GRK3, AIMP2, PJA2, SASH1, ATG12, HAUS5,
C2CD5, NELFA, HASPIN, DLG4, RBM38, ABCA5, ABHD11, C2orf81, SOCS3, ANP32B, PWWP2B, CENPV, ZFAND2A, SQLE, GET1, UBE2O, SLC25A26, USE1, MORC2, SRPK1, LRRIQ3, CHD1L, ATP5F1C, TMEM109, TTC34,
ZCCHC9, ATF1, KCTD20, ACO2, CCDC150, CFAP69, DHX37, CHMP6, LARP1B, DDX5, KIF21A, IVNS1ABP, TMEM200A, CLK3, MYO9B, IMMP2L, RAB40C, ZNG1A, PABPC1, PHF8, PDXP, GOLT1B, PAIP2B, BEND6, HIRIP3,
KIF1B, SACS, CLN8, PRMT2IP, HSD17B12, MYDGF, IPPK, NFATC2IP, SPMAP2L, SUV39H1, PDLIM5, CDC50A, MARCKSL1, NUPR2, C9orf78, NOL7, PAQR3, SLC22A5, SH3GLB1, WIZ, DLEC1, TELO2, LIMS1, CCDC88A, OGDH,
UBA5, EFR3A, MPC1, ATP6V1A, ZDHHC23, BANF2, SUB1, TMEM50A, SYNCRIP, CKS2, ARMC12, MSL1, TMEM86A, OAZ3, DERL1, BARHL2, PEX12, TBC1D7, ADGRB1, CXCL16, BZW1, ASRGL1, UBE2M, GADL1, CEP135,
CCM2, ATP11A, RPL38, TDG, TENT5C, NOP2, RPL37A, RLIM, DEDD, PRMT3, MAP6, CCDC89, MOB1B, KDELR3, SEC14L1, GDE1, ATP2B1, PAG1, ZCCHC14, C17orf107, OTUB2, H2AZ1, MSH2, TBCC, CDAN1,
GGNBP2, PNPLA1, KLHDC1, UGGT2, TACC3, VAMP4, DSN1, FOXK1, B3GNT6, PDE4A, USP3, IGFBP5, LNX2, GRHL1, ZSWIM1, PFDN2, TPT1, GAL3ST3, BTG2, DARS2, ABHD2, ZSWIM4, MIPEP, WNT5B, C1QTNF4,
PRSS12, SYCE3, ARF4, FBXL2, ATRIP, MIB2, SLC39A7, SH3BGRL3, ELL, TRMT5, IREB2, TIMM9, SLMAP, CFTR, SPAST, SYNDIG1, MBD3, MRPS23, PRPF38A, TBPL1, PPP6R1, TM9SF3, ZNF398, SLC16A5, HECA,
ZCCHC8, ZC3H3, TMEM147, GATA2, PSMB4, DNAJC1, NFATC3, TMEM191C, ZFX, SDCCAG8, HMGXB3, KDM7A, TRAM2, RPS9, PPP2R5E, NCBP3, TROAP, RNF7, SLC6A6, HM13, XRCC2, IMPACT, PPP2R2D, ZNF319, GPATCH3,
MTMR12, IPO5, SASS6, CHUK, SENP3, WEE1, SKIC8, EAPP, FBRSL1, PNMA8B, ENO4, SCAF11, VMA12, PIERCE1, TMEM183A, USP7, GAS5, MIS12, BLTP3A, TM2D2, SLC25A42, LRPPRC, IRF2BPL, EXOSC10, TRPV4,
TMEM192, LMAN2L, OSGEP, SYN1, LCMT1, HOATZ, SPG7, JARID2, TRIM45, CMPK1, PPP1R2, HNRNPU, MTREX, RASIP1, ZNF598, RBFA, PTK2, SEC16A, TAL1, ARHGAP11A, TDRD5, SNAI1, ARL1, RANBP3, CBFA2T2,
CSTF2T, PKDREJ, LRIG1, EZH2, GGA3, SULF2, TRMO, BMP2K, HNRNPA0, CYB561, POLH, RHBDD1, DNAJC10, SLC71A1, ARHGEF33, HADHB, GPALPP1, PPP1R42, ATG7, KCNAB2, CAMK2D, PXN, ARL4A, SERPINB6, WDR5,
NCOA3, ZNF341, ULK2, SLC15A4, TMC7, RASSF3, CCNL2, USP42, SPRTN, MRFAP1, TIGAR, CDKL5, BLTP3B, PPIA, PSMA5, EPN2, OTUD7A, EML4, CDC73, FAF2, RNF20, ING3, PANK2, ZFP1, RBM6,
SLC41A1, ZPBP, ALG11, BMAL1, CACNA2D4, GNL3, PENK, SORBS3, RAD23A, KCNA3, TIGD5, AVPI1, HERC2, CIC, OS9, SPTLC2, ATOH8, PTPRA, ZC3H11A, PRKAG1, IMPDH2, MKRN1, UBE2V2, CBARP, ACBD5,
STK17B, SHC1, PPP1R3F, AGTRAP, COTL1, PRPF31, HYCC2, GGTA1P, AFG3L2, NAP1L4, TASP1, CBLN1, SCFD1, RSBN1L, RNFT1, TXNDC11, NOAZFP, AKAP3, PABPN1, CHKB, TCAM1P, AFDN, RALGPS2, TBL3, MED14,
PRKD2, HMGA1, DCAF12, HNRNPF, ZNF329, NSMCE4A, SANBR, MYBL2, HMGCR, UBXN6, CAPRIN1, MORF4L1, E2F1, RTRAF, PIH1D2, ARV1, TNFAIP2, ARFIP2, USP49, HSPA1L, UXS1, BTBD10, KIFC1, DAND5, CHID1,
SOCS7, DHX15, GALNT11, MAPK8IP2, SLC25A31, BTBD1, POLR2B, TIMM21, TMEM120A, ATP5F1D, KATNAL2, PPP2R5C, ARFIP1, BET1L, STAG3, AAAS, TANC2, CAMSAP2, NPTN, AASDHPPT, FTH1, ZMYND19, EPS8, MAP3K2, FDFT1,
MRPS34, FAM53B, AIG1, IFT20, PRKAR2B, EMC2, CLBA1, PGAP6, CALU, DCAF11, RAE1, AKIP1, OSBP2, SLC25A36, TMEM170A, KLF2, SLC67A2, KLHL11, RRP1, HHEX, ZDHHC7, ZNF394, FABP3, VPS37C, NEFH,
CIAO2B, LAMC1, FUT2, MCTS2, H2BC11, ACTN4, GSKIP, RHOBTB1, PRSS23, TCEA2, IHO1, TRPM4, MECR, CCT3, EIF1B, APPBP2, CCNA2, SAMD8, ZNF846, PRKACA, RPS3, ATRNL1, EIF4EBP2, ZNF208, NEK1,
RCC1, SEC61G, SUPT6H, C12orf56, ARID4A, DDX19B, RERE, ABCF3, RAP1B, MOB4, NUBP2, DLX6, CTDSPL2, SETD1A, SCP2D1, RNF111, FMN2, CHD2, YIPF6, AP2M1, HNRNPLL, GP5, HEG1, BUD31, SLC7A1,
WDR19, CTSL, DNAJC2, BAG1, EP400, STT3A, STIM2, PMM2, STK11, SHE, TSNAX, CCDC30, CCDC159, HNRNPDL, HADH, TLE2, GJC2, MGAT1, RMRP, ASF1B, KIF5C, RAD51AP1, RYBP, PHC1, ACAD9,
FSTL4, FBXL5, ADD3, RPS20, METTL6, FYTTD1, UBR4, CD55, SUPT4H1, SRSF4, TRNT1, NPHP3, EIF4ENIF1, RBBP4, KLF4, RBM8A, TMEM80, TTLL3, TMX4, ZHX3, SCAF4, SPEN, WDR82, ELAC2, TLCD4,
ANKRD10, CREB1, SPCS3, FBXO46, VPS26A, EPN1, VCP, ZNF236, DNMT3B, RAB22A, PTPN23, ZNF266, WSB1, SIKE1, YLPM1, SPRED1, RAB5A, HAUS2, TMEM53, ASPSCR1, PYM1, SPATA18, CCDC71L, ZFAT, DAXX,
CDPF1, RHOF, ATP5PO, RPRD1A, ELOVL7, MED6, AASDH, SBNO1, CNNM3, ATR, GAA, MYL12B, ARRB2, CALR3, PDS5B, RPS19, ATP6AP1L, SIK1, MTFR1L, DDX49, POU2F1, FHDC1, NF1, TCTN3, ATAD1,
SLC35A1, OXR1, ATL3, CBY1, GTF2E1, FXR2, ATXN10, EXOC6B, SMARCB1, SNIP1, MRPS12, C6orf62, TCP11, SLC7A6OS, ANKEF1, KMT5B, PDCD11, FAU, ACSF3, BIRC6, SGIP1, MAP2K2, KHDRBS1, YARS2, EXOSC3,
ATP6V0D1, NISCH, DOLK, MUC1, PPP3CB, DUSP1, SDCBP, BEGAIN, KMT2C, WDR43, ZKSCAN2, BCL2L1, EIF4G2, PPP6C, C1orf174, CDC6, PPP1R7, JADE1, PRPF4, TMPO, XPO7, GINS4, PPTC7, PIM1, ACAP3,
GNA13, TXNL4A, DCAF7, GPSM1, GAB1, FDXACB1, SGSM2, LMBR1, FADS2, XIRP1, OSR1, CD63, C6orf136, RNF146, TMEM165, IDNK, IFT43, RAB5B, PLBD1, CCDC112, KPNA4, MMAB, NIPA2, KLF10, TRMT61B,
FBXO39, ZFPL1, RCBTB1, RSBN1, ZNF691, PRDX1, CALY, SPICE1, FAM110A, CLIP1, PPP2CA, ZNF217, RASL11B, EWSR1, MMS19, SMG9, CNOT3, SGSM1, ZNF787, PTPRS, ZC3H13, TLK1, DNAJC25, RBM7, TBL1XR1,
DGCR6, WWTR1, RAB24, MIA2, EPC1, ITCH, MLLT1, TMTC3, C11orf91, PLK2, PARN, BAHD1, ADISSP, NECAP1, WDR25, MTERF3, ARL13B, FZD3, SSH2, GFPT1, KGD4, PUF60, RMDN1, USPL1, GJC1,
SEC24A, RMND1, MZT2B, NDUFA5, OSBPL8, OSGEPL1, RPL27A, U2SURP, PDPR, SPHK2, SLC12A6, SPON1, ATP6AP2, CHRNA1, PRPF40A, NKTR, MRPL50, HAUS6, SOAT1, EPB41, ZRANB3, LZIC, POGK, GNA12, PTMA,
NUDT16, CEP85, PIK3R3, JMJD4, NUP54, GMCL1, TXLNA, TMEM88, TSPYL4, URM1, G6PC3, MAGOHB, PLEKHO1, PAFAH1B3, MAEL, KPTN, ARL8A, MGLL, UQCC1, WDR47, POLR1C, DEK, TUT7, LSM14B, CSRNP3,
ARF6, USP39, THAP12, RFX3, NDFIP2, MAGI1, VCPKMT, RRP12, ERCC1, PKIG, C4orf36, IK, LRTOMT, ARHGAP35, ARPC4, NCKAP5L, DSCR8, ALKBH2, YEATS2, MIS18BP1, RDX, MBTPS1, EXT1, METAP1, TMEM11,
BRME1, PTEN, DNAJA4, GANAB, WDR20, MAFA, CEACAM16, CDC25A, PXK, GTPBP2, ALDH7A1, ZNF382, BCL6, ANKRD11, SLC3A2, ATXN1L, ARPC5L, PCBP2, ATG16L1, TIPRL, TSPYL1, AGPAT5, PMVK, DUSP3, FBXO34,
DENND6A, ATAD2B, R3HDM1, NDFIP1, TBC1D10A, TEKT5, MOGS, TOB1, ATG10, HGSNAT, TNP1, WDR18, SPEM2, SMC4, NSRP1, IQSEC1, UBE2D4, UBE2G1, TRAPPC5, LYRM7, CFAP418, DMRTC2, PRKAG2, INO80, YIPF2,
RGMB, COPZ1, PEX6, WDR59, ZBTB5, LTBP4, EPB41L4B, MRPL57, ECSIT, PRIM2, GTPBP4, UBR5, UBAC2, DAP3, POC1B, BET1, MCM7, NMT2, ROCK1, TSSK2, SGTA, ST6GALNAC6, RNF6, AAGAB, KHSRP,
KLHL15, ETV2, TRIM11, UBE3A, TTK, BAIAP2L1, STX18, RICTOR, PKN2, KCNN2, CRLS1, ACTRT2, CRKL, KBTBD8, P4HB, RRAGC, AURKB, FKBPL, SMARCAL1, PSIP1, SDHAF2, MEX3C, RFX2, MATCAP2, CDC37,
RGS19, CHRM4, RFX7, NPAS4, WDR5B, OGG1, NECTIN3, CCND1, TJP1, SEC61A2, YAP1, TOM1L2, C2orf68, DNTTIP1, ARG2, OVOL1, RFK, POLR3B, USP8, PNRC2, ADGRD1, DDB1, CIAPIN1, PDZRN3, UBLCP1,
TAF11, RAB5C, UFSP2, FGFR1, DNAJB2, PPP4R3A, RFXAP, ITPKB, BLM, KCTD7, LCORL, BRPF3, TULP4, EMD, RPS6, SPDYA, COX5B, ZNF513, ELAVL3, TPP2, KAT7, SLC25A53, SRM, CLNS1A, NCAPD3,
PDF, RETREG1, DCAF6, XRN1, DICER1, FNIP1, RPA3, MANF, B3GALT6, CFAP74, CYP46A1, VPS4B, CHCHD1, B3GALNT2, STOML2, SRP54, NBEA, SLX4, FAIM, AIRIM, SIDT2, PAX5, PHYKPL, REEP6, FGFRL1,
ANAPC5, FTMT, NABP1, SMN1, NUDT19, DPP8, RAB21, OAZ1, DARS1, TOMM20, SIK2, AKTIP, ZNF839, TMEM218, ZRANB2, PGAM1, REPS1, RAB3D, CMKLR1, TEKTL1, DCUN1D4, CD2BP2, CNOT2, APLP2, UBC,
CEP63, TAC4, ZNF446, CRK, SLC35A3, ZIC5, TSC22D2, TENT4A, RPS5, ARNT, PPA2, STRAP, DDX1, PLXNB1, CACNA1A, CRIP2, NFATC1, GAPDH, NEMF, ODAD4, COX6C, SENP1, TUBB6, JRK, ERCC6L2,
CPEB1, RAB4B, SHISA3, MKLN1, SKAP2, FASTK, ZDHHC6, ICE2, TPRG1L, LDLRAD3, MOS, AP3B1, MTRFR, NTAQ1, VCF1, RNF2, PSMC3IP, LIN7C, TARBP1, DNAJC3, ASPHD1, FLNB, PANK4, NR1H2, FBLL1,
TTF1, BTAF1, SPRYD7, SAFB, PKNOX2, BSN, BRD9, GPAT4, KLF11, PFN3, DSP, PDGFA, NKX2-6, SAE1, ATP6V0A2, TAF13, PKNOX1, MOSPD3, YKT6, ALG13, ADCK5, TRMT2A, ZMYND10, MAPK7, WDTC1,
MRM1, PPM1N, BRI3BP, AFF1, PLAA, ERO1B, TWF1, KLC2, CDK5RAP3, TMEM208, RB1CC1, IMPDH1, UPF2, GARIN4, PGD, CEP78, PDCD6IP, KLHL28, ACAA2, RAB11FIP4, UFM1, TES, SMAD4, NCAPH, DENND4A,
CDH2, NAA25, PSME4, GPR27, TERF1, BNIP3L, SYS1, SOS2, NT5DC3, EIF2A, CBX8, PEX11G, TACO1, NAA15, DDX54, EPHA2, SMARCA2, CMSS1, PCCB, SNAPC5, HOXA11-AS, PBX3, HSP90AA1, UNK, RPS7,
H2BC26, HDAC2, GLUL, GDI2, ZFR2, SLC16A3, NCBP1, HYLS1, NGLY1, BTBD6, SLC35B1, BRD2, SMIM19, NSFL1C, TSSK6, MTDH, TOMM40, SIAE, ADRB3, TXNDC5, HIPK2, ALAS1, NOTCH2, ZFP36L2, RBM25,
P4HA1, NOVA2, PTOV1, RYR1, NOP14, EGLN2, TAF2, PHF13, TMEM82, CCNE2, ZNRD2, CH25H, PCBP4, DMAC2, YAF2, MDN1, CABYR, CDKL2, ZNF664, KLHDC9, GARS1, CTCF, TAF1D, MIGA1, MAP3K7,
AP3D1, TRIM33, PLCG1, PCNP, KRTCAP3, CDK13, DDX51, SDK1, SLC38A9, RAVER1, MTRR, GNG12, PLAAT5, SMAD2, DDX52, SPMAP1, PHAX, NADK, CNOT6, GPR108, LSG1, RAB3GAP1, RFTN1, RPF1, FANCF,
NCKAP1, DVL1, SERTAD4, RPL36AL, NEDD1, KIF2C, FOXD1, HINT3, DENND5B, ADRM1, FAM228B, IRGC, ZNF667, POLR1G, RAP1GDS1, CTDP1, SMIM14, BICRA, BARD1, NDUFA6, CALM3, PLAG1, SNX27, CHIC2, NOP58,
FAM241A, NTN3, NAT9, ZNF507, CNDP1, RBX1, KLHL21, TRIM52, MRPS17, ATPAF1, PELI2, USP2, SCAPER, MTUS2, PPP2R2A, PDZD8, JOSD1, SCRN3, NCAN, TRMT112, NFX1, GLYR1, GGACT, ENOX1, JMJD1C,
USP32, ZC2HC1A, UGCG, PRKAR1A, POLE4, CFDP1, LMTK2, GRB10, GCN1, SPINK4, NDUFB6, NUP160, PPP1R21, DMRTA2, RBBP8, AGTPBP1, PGBD1, TRIM26, SELENOS, ARMC2, CELSR3, GSTZ1, KCNC3, DUSP16, MARCHF3,
RAB11FIP5, NAP1L1, RAB11B, FBXL14, PMF1, DOCK9, CDK2AP2, TMEM161B, FAM107B, TDP2, ARL6, EVL, IFT122, STRN3, TAF5, PPARD, AHCTF1, MED26, SLC71A2, CDC20, GPR137, CFAP184, MPHOSPH10, DBR1, TERF2IP,
MPHOSPH6, PCDHA2, BTF3, MDM2, ADGRL3, PSPH, PPIL4, CCNY, MEF2D, RPL7, CENPF, CCDC14, TMEM127, ZNF644, SUGCT, NFYC, TMEM237, TRAP1, PPM1G, TRA2A, DHDDS, GALE, POLR2K, MED27, SMC5,
MAP2K1, PHF12, MCM10, ACSL1, DMXL1, ELP5, MAP4K3, BCLAF1, NCAPH2, AFG3L1P, UBE2Z, RPL8, CAMKMT, KIAA0825, TTC4, MXD4, IWS1, EPOP, DMTF1, ANP32E, KREMEN1, TRIM41, SH3BGRL2, CCN1, SSBP3,
COPS4, THAP11, PTGDR2, GUCY2C, TMEM60, MTHFSD, GPR3, RALGAPA1, MESP1, FANCD2, DMRT3, MAP4K5, PPIB, FOXO3, ABCC4, USP16, UHRF2, MTX1, EEFSEC, ONECUT3, PEX7, DPF1, LIPG, NDUFB2, ARL2BP,
SREBF1, RELL1, ZNF821, BRF2, FBXO30, RASA1, HSPA5, IQCF1, IZUMO1, KANSL1, PRAMEF8, PER2, DYRK1B, TMEM141, FRAT2, ATP6V0C, SNX9, PCMT1, HSD17B7, RBM39, TAX1BP1, TGFBRAP1, PPP2R1B, NARF, ATP5F1A,
DNAH8, DERL3, SYT11, PPP4R1, WAC, GOLGA7, ATP6V0E1, HNRNPH2, TAOK1, OSCP1, P3H4, TESK1, EMILIN2, EPM2A, ASB17, KANSL3, KLHL25, TAB2, NR2F6, LARP4B, EPB41L1, YTHDC2, DPM1, ST6GALNAC3, SLC25A1,
FAM167A, CGRRF1, CKAP4, TUBGCP6, MYSM1, HLA-A, NUP155, SAV1, BMS1, CFAP36, LIG3, TMED8, APTX, YY1, STAC2, RPS24, COX5A, ZMYM4, HMGN1, SWT1, SFPQ, ZC3H14, KCTD5, DHX32, PSMA1,
HNRNPC, ZFAND2B, LUC7L2, PPIG, CENPE, MARK3, RABAC1, SRP9, EEF1A1, SSX2IP, CFAP298, SCARB1, FAM133B, BORCS6, PSME3, EIF4A1, LAPTM4A, PRKAB1, NSL1, HIPK1, EEF2KMT, ZNF784, TAF5L, CCNH, ERRFI1,
RGMA, RNF149, MICU1, TSEN2, TP53I11, TEX101, TMEM65, TXNRD1, PGCKA1, UVRAG, CELF1, PPP1R9B, EZR, ATP5PF, EHD1, CLK1, USO1, MCM6, RARS1, ABLIM3, PTPRR, KYAT3, SS18, SMARCC2, NAPA,
PIAS1, GORASP2, MED21, KCTD2, ID1, GNA11, NCKIPSD, PIAS4, BSPRY, ELFN1, PDHA2, SLC25A3, ADSS2, ESYT2, EHMT2, CNBD2, SLC4A7, TMEM219, SCRT1, VPS36, CDH22, SNRNP35, WDR93, SUFU, KLRG2,
TSN, OSBPL11, CSRNP1, USP10, DAG1, LONRF1, ACVR1B, ISOC2, RRP1B, EMC7, SLC10A3, CYP51A1, GEMIN5, ANKRD12, BLZF1, CSNK1A1, CNOT12, GNS, AFF3, INCA1, STARD4, RPL18, ZHX1, SPIRE2, KRTDAP,
TNP2, NFRKB, EFCAB14, MAP3K20, ZNF526, SCYL1, MSRB3, RUFY3, MYL6, SMC3, ODC1, RSL1D1, CLUH, TTC1, DDX19A, RFC3, ASXL2, PGM3, CDS1, TYSND1, SLTM, ALKBH3, PPM1L, MRPS24, ZCCHC17,
NUDT5, UBE2G2, ADORA3, MCM8, UTP18, RPL6, EML5, SPRING1, ARF5, PCID2, USP43, PROK2, PSMD11, SESTD1, DNAAF2, SENP2, ARRDC3, CHCHD4, MPV17L2, STIM1, FAR1, CHN1, ANKRD13C, SOX12, KIF4A,
RPS13, CCNYL1, MRPL47, BAP1, TRAPPC6B, RNF17, ESRRB, DNAJA3, ZNF93, COX20, VPS54, GORASP1, PDIA6, SRSF3, ZNF326, MSH3, RTL6, HSF1, DAPK3, GALNT3, RTN3, MAP3K6, FOXJ1, DYNC2I2, BRSK2,
SOBP, PINX1, VAPA, IFNL3, SNHG10, FAM53C, IDH3A, NFIL3, VWC2L, YWHAZ, GNAO1, FCF1, ZFC3H1, PDP1, PRRT3, AP5B1, BCL2L11, CDKN2AIP, RGL2, GSC2, CCDC61, PPP2R5A, PLD6, UBE2Q1, GNG4,
BICD2, PRP4K, WNT3, TNPO2, NT5C2, PKP4, RBMXL2, OGFR, ITPKC, NAB2, ZNRF4, ELOVL6, KLHL7, GNPAT, RERG, MED13L, LRMDA, ERICH2, TIMM44, C19orf25, GABPB2, KIF14, ABT1, EPB41L4A, BAG6,
RRM1, RLIG1, DLG1, PRM1, DNAAF5, KDM1B, SLC9D1, POLR2A, ARK2N, FBXL22, TFDP2, CDH6, ELOA, NUP210L, CLOCK, PPP1R3D, MADD, CLMN, ARHGAP12, DDX4, ACTL6A, ASPM, ST7L, DYNLL1, MACO1,
PPP1R35, SERF1A, GOSR1, SLC30A5, PPP1R12A, LIFR, CHRNA5, FBXO4, GTF2I, ANK3, PAK2, ARHGAP19, UCHL3, SAR1A, PTRH1, IKBKB, TRIAP1, ARHGEF12, KDM2A, ARPC1A, PHLDB1, SACM1L, EDF1, FAM120A, NOPCHAP1,
ZBTB34, SORCS3, WRNIP1, ABCC5, PEG3, CEP57, ARMH3, TNRC6A, NHERF1, SMAD1, RELN, NUDC, TBCK, PRDM2, C1orf94, ECT2, BNIP2, GPHN, UGP2, PDE8A, PRMT5, RNF32, KDM4C, FABP12, MATK,
POM121, IMPA2, KIAA0513, NUS1, DUS4L, WBP2, HSPBP1, HS3ST3A1, CDC42EP4, PTGES3, UPF1, CCAR1, SKP1, SLC39A14, SCFD2, PAXIP1, CAAP1, LUC7L3, DFFB, MEIG1, SPRED3, MATCAP1, SAP18, JPT1, WDFY2,
NSMCE3, RSPH1, ITFG1, ETV3, FARP2, SLC22A15, CTC1, THUMPD1, DDX28, ZNF318, SFSWAP, ZBTB40, SLC6A17, ATP1B3, TMEM184C, CREBBP, H1-0, GABRD, SNAI3, IFT57, POLR1F, CCNI, RPS26, MICU3, PRRC1,
FOXO1, PI4K2A, MAOA, CRY1, CMTR1, STAG1, MAP4, KMT5C, CDNF, KIF27, RNH1, ABCE1, NSMAF, TRIM28, MEIOC, CEP295, CSDE1, UNC45B, CDH4, PHOSPHO1, ATF7IP, CENPN, EIF2B4, SHCBP1, ARL3,
CTPS1, TINF2, H1-10, CDV3, TIA1, TTC3, ABL2, MIER3, NUSAP1, YTHDF1, METTL1, MRGBP, SEPHS1, CDC42BPA, HIF3A, PPP5C, HSPA8, NFYA, ELAVL4, RNF38, SLK, PCIF1, DNAJC9, NIPSNAP2, SRSF1,
DPH3, FBXO6, PXDC1, FBXO22, GSK3A, KIF16B, PEX2, SUPT20H, TARBP2, THAP1, SUGT1, LZTFL1, ERCC4, SOX2, SDHB, NR1D2, B4GALT2, PLCD1, MTCL1, GPAM, HDGFL3, ITGB1, LIN52, BBS5, NDEL1,
SLC7A6, PRKCSH, RNF214, MED13, MEX3D, LTV1, NUP107, LBR, LEPROTL1, SYCP1, H2AX, PPP1R15A, RPL41, ANXA11, MLF1, RNF181, ITSN2, PHF21B, NAF1, UBXN8, USP28, RFX1, SLC38A10, LANCL2, RELCH,
ZNFX1, NCSTN, STPG2, MSH6, METTL13, ATXN7L1, KCTD10, PPP4C, FNDC3B, AGBL5, TEAD1, SMCR8, NMD3, KLHL9, VPS4A, STAB2, CPLANE1, HCFC2, TMEM175, DIPK2A, TMEM50B, LPP, ALMS1, LEO1, ZNF362,
TMBIM6, RAD23B, SYCE2, AP5Z1, PACS2, DDIT3, LPCAT4, ZNF786, PRPF40B, AACS, CYYR1, STRN, TTYH3, LSM2, PLOD3, DGKE, ISYNA1, RAB11FIP3, DYNLT5, PAICS, RAD51C, RPL23, PLPBP, C10orf62, PI4K2B,
GMPPB, COX11, LATS1, ZPBP2, RRP8, ATP5F1B, BRAF, ZNF746, BACH2, VARS1, ERMP1, SNRPB, SNX11, SFT2D3, SLC41A2, CPEB2, HOOK1, USP31, LRRC10B, MTMR10, PPP2R3A, KPNA6, CCDC166, BIRC5, ZFP37,
BCL6B, VPS26C, LRSAM1, PAFAH2, UBL4B, NOP9, FAM204A, MIIP, CFAP100, PTPN11, BLOC1S6, HP1BP3, PFN2, MCM2, NR1D1, RPL22L1, CDKN1A, CEP15, EIF2B1, KBTBD11, TDRKH, TIMCC, PPM1E, EXO1, SART1,
TMEM131, YES1, DOCK2, MAF1, FAM53A, RFWD3, WIPI1, ZER1, CASK, PSEN2, SUPT16H, SRSF11, NDC80, VPS25, LANCL1, INPP5A, PPID, UBA2, PSMD7, DPH6, AKIRIN1, REX1BD, ERO1A, TMEM248, ATP6V0B,
EIF2S2, GLDN, RPL18A, TEX10, TEX30, PISD, SPCS1, RNF34, BCAP31, RNF11, CHST12, TFRC, COPS2, TRAF5, KRCC1, AK2, ZFHX2, MYNN, DCTN4, CDC7, RBM4B, TOPORS, TAF4, YJU2B, ADO,
USP9X, IPMK, RNF113A, COX14, UMPS, IFRD1, QSOX1, KDELR2, CKB, DAD1, MFN2, COPG2, ZPR1, MPRIP, OGA, COQ8A, FEM1C, TNRC6C, PRDX2, TRMT61A, SVOP, CAMKK1, RBM15, RHOB, LTN1,
CREM, DGCR2, CBX7, APBB3, ZDHHC21, GLCCI1, SNRNP200, IL1RAPL1, TRAPPC10, CCDC85C, INPP5B, TMEM185B, RAB2A, ZNF592, MMGT1, SLC18A2, SMPD4, SLC39A13, KAZALD1, CECR2, IFT54, LSM12, SPIN1, HNRNPUL2, VASH1,
PDRG1, RBSN, ZBP1, KLF17, CINP, ZFPM1, TBC1D9B, HCCS, FBXO33, SAPCD2, SETD2, ZSCAN20, C5orf22, CDS2, CDK2, TTC32, TMEM170B, EIF4G3, TTC21B, C3orf38, ABCF2, CRY2, VIPAS39, TRIM62, ZNF593,
UBA52, RIOK1, CDCA2, SLC25A37, SRSF2, ZFP69, NUP205, XPO4, FOSL1, NFKBID, PTBP1, PPP4R4, FBXL3, API5, CCNK, PCCA, SNX18, RPN1, CREBZF, EPS15, ANLN, DZANK1, ASXL1, NKX6-2, RPS14,
POLE3, GTF2H5, FAM169A, TEX2, CENPI, SCRT2, GNAI2, RMC1, SUPT5H, FOXK2, MAK16, SLC25A28, IL4I1, PSMD8, GRAMD4, MRPL40, CIART, TMPRSS4, NEK11, SEC24C, HNRNPM, GTF2B, MPDU1, HIC1, RSRC2,
ADH5, GPBP1, IMMT, TMCO1, FAM184A, MARCKS, RAB42, BAZ2B, TULP3, HAT1, KRAS, GZF1, SLC11A2, SLC25A16, CNOT8, AGO2, NFKB2, VAPB, IGSF23, ZNF43, EIF2B2, PSMB5, TTC39C, RMI2, MYO5B,
BMPR2, CFAP206, BDP1, INTS2, FBXL18, RNF19A, PGLS, ATP6V1D, MMEL1, ETNK1, OTUB1, SCARA5, LARP1, CBR4, PEX5, MRE11, CRYBB2, ELAVL1, AMER2, RNF185, EIF4E2, CSE1L, AKAP8, GLE1, ZNF23,
TAF10, CCDC62, SH3GL3, MAPRE3, SEPHS2, UBE2V1, ROPN1, TCTN1, RPL3, EN2, PATL1, PEBP1, ELMO1, CCDC17, CDK8, TRIM59, HINT1, RPL35A, CCDC40, LENG8, CEP20, TBC1D12, GOLGA4, AUNIP, RASD2,
TMED2, C2CD4B, PCGF6, PAX2, PSMD3, KIAA1549L, PTPRF, NUDT6, SPINT2, ORMDL3, HBS1L, CCDC124, NIFK, ADAP1, FGFR1OP2, ARCN1, CEBPB, ECPAS, ACADSB, LIPE, SYVN1, PAN2, MED22, RELB, JUNB,
RNF14, ILRUN, FBXW4, KAT14, XPO1, RPLP0, BBS2, TTLL5, ATF4, LTA4H, CHD7, DBNDD2, MAD2L2, B4GALT1, GMDS, CNOT6L, NDUFAF3, TTLL9, CCDC86, MTFP1, STN1, KHDC4, BOD1, TDRD1, IPO11,
HSDL2, PSEN1, SCYL3, ZFYVE28, CD300LF, FMC1, NUP93, BRK1, POLG, TRAPPC11, RAPGEF6, SEPSECS, GOLGA3, SP3, TIMM17B, GNB2, TFAM, SYT17, C1GALT1, DOT1L, OSTC, FEM1B, GRIN2D, DACT1, ZFAND3,
MRI1, ENTPD6, COX18, MUL1, TNKS, USP22, SRGAP1, LRRC14, PTPRG, ZMIZ1, NASP, TBC1D31, DKKL1, SHISA2, ASIP, ZNRF3, NVL, BRD7, INCENP, MAP3K1, GOLGA5, INSIG1, MAFF, SUN1, LAP3,
PHRF1, GARIN5B, STT3B, POMC, IQCE, LRRC46, ERCC2, SIRAL2, PDIA4, SELENOW, DNAI1, SKAP1, PALS1, ULK4, SP5, CC2D1B, KLC3, GGPS1, C7orf57, FASN, ILKAP, HTRA1, GNG7, ASCC3, CNOT9,
SYF2, NAA38, ICMT, SPATS2, SEC24D, ANKRD42, SPTSSA, CRMP1, DIDO1, KATNIP, DIAPH3, CCT7, GPR176, CADM4, MCL1, ELK4, EFNA5, DCUN1D5, OTUD3, PNISR, PARD6B, XBP1, SCUBE1, HMCES, NSUN4,
SEMA3B, TOB2, ATXN7L3B, MAGI2, C18orf54, ZFAND4, EMC4, ERLIN2, DHX9, ATXN1, TMEM203, ANKS1A, ZFTRAF1, C17orf100, NACAD, YY2, EIF4A3, BMPR1A, VPS35, CIAO2A, BLOC1S5, WBP2NL, WAPL, SP2, MRPL2,
MPZL3, ABHD5, RNF139, WDFY3, B3GALNT1, TOMM34, RNF141, SLBP, C17orf58, FICD, MRPL28, KDM3A, ADAMTS3, RPSA, SNAP91, TMEM39A, KNL1, NUP50, PTPDC1, WTIP, PDE10A, TMEM278, ATG4B, MAZ, EEF1B2,
NEAT1, LEMD2, UBXN4, AURKAIP1, OPLAH, GM2A, XPOT, C10orf88, ANTKMT, LDHC, MLLT11, PIM3, RAD51, TCF25, NUDCD3, PRMT6, HNRNPH1, WDR53, DDX3X, POLG2, ZYG11B, RAB43, COPZ2, TTLL7, ZBTB18,
NUFIP2, UBA6, SP8, ARHGEF10, RWDD1, CDK14, WDCP, ZBTB43, SUCLG1, EIF3D, SLC38A2, PAK1IP1, MKKS, MLXIP, AP1M1, EPRS1, TRAPPC8, SPATA7, DPY30, PPARG, CPD, CIPC, FAM8A1, MRPS6, SPOUT1,
DDX24, MXRA8, DENND4B, CDRT4, UBXN2A, ARPC5, UFL1, RIMKLB, TPR, RPL26, ETAA1, TASOR, ZFP3, SPATA32, TMEM123, CDC14B, NUCKS1, TMEM116, MTA2, SULT4A1, PDCD7, NUB1, SYNGR1, PIGW, LCMT2,
ENPP5, LMLN, KIF2B, ELL2, WNT3A, ONECUT1, PLA2G12A, SLC66A2, IRF2BP1, ADAT1, PEDS1, TRPC4AP, LGALSL, MINDY2, THNSL1, PEX13, CLTC, CNKSR3, ACTR10, GHITM, EXOSC6, GARIN5A, COQ2, FOSL2, NUP62,
ZFP41, HYOU1, HGS, TUBA4A, MREG, DOLPP1, TRIP12, CTNNA3, CCNA1, LOC100505841, ASB7, ZNF143, BCL2L13, PSPC1, ZBED4, WASHC4, ING2, PCBD2, MOAP1, DGAT2, VRK3, DPY19L3, MYO1D, KLHL12, DDX17,
ACTR5, DCAF15, TOP2B, SNU13, CYP1B1, RGS2, SEC61A1, EAF2, RPLP2, ING1, ELOC, RNASEH1, CNPY3, FAM76A, DLAT, IFT140, SNX16, OTX1, LIMD2, PARP2, MIEF1, RCC1L, PARD6A, CUL5, PVT1,
HLA-G, UQCC6, LRRC1, EIF1AD, AUH, TAF4B, ARIH2, BCL11A, UAP1, FAM178B, EDC3, ZNF263, RFX5, OSGIN2, AHCYL2, CAMTA1, TOMM6, PIGV, ZBTB1, CLP1, TRMT10C, TSC1, CXADR, AZI2, DENND5A,
RPL13, NPAS1, E2F5, TFCP2, TMEM151B, MRPL45, RNF40, LOXL3, PIK3CG, TAF1, SEC62, ELAVL2, NOMO1, RNF157, PECR, BCL10, RCBTB2, TM9SF1, STIL, HSPA4, COXFA4L3, CERK, DEPDC1B, PCNA, ZNF574,
DNASE2, NRM, SNRPA, EIF6, SPTAN1, IER5, SH3YL1, KIAA0040, UBE3C, SNX8, SLC4A8, PRICKLE1, YIF1B, SLC19A2, CHURC1, BLTP2, METTL14, RHOBTB3, COPS5, PEX10, CILP2, RBMX, SP1, ATP23, CFL1,
HEY2, SMARCA4, ALLC, NSMCE1, FBF1, SMNDC1, PEF1, RCE1, GDF15, FAAP100, PNPLA2, DNAJB12, DPF2, PPM1J, ZSWIM5, GIPC1, TPST1, HLTF, MESP2, ATP5MC2, GMPS, DENND1A, FKBP3, IFNLR1, ROPN1L,
CUTA, WASF2, HABP4, IRGQ, CEBPD, SIVA1, NUDT3, IRX2, CEP295NL, UBQLN1, SLC39A3, HTATSF1, SGO1, MICOS13, JMY, USP38, AKAP13, KRR1, COA7, DUSP2, AFAP1L1, PER1, FCHO2, UBAP1, CZIB,
UTP14A, MYO6, EYA2, SARAF, CENPQ, TRAF2, HELQ, TUBB2A, DNAJC14, SPATA2L, SPACA1, RPL30, HMG20B, TUBA8, SMYD2, BOLA3, MCPH1, TMEM131L, TMEM240, MBOAT7, RNF5, HOOK3, UNG, THOC1, DDX42,
CCDC15

Link: http://www.ncbi.nlm.nih.gov/gene/1390
